# glutathione-dependent sulfide quinone oxidoreductase activity

Organism: Xenopus laevis
Source: Gene Ontology annotations
Aspect: molecular function
Evidence codes: IEA electronic annotation

Catalysis of the reaction: a quinone + glutathione + H+ + hydrogen sulfide = a quinol + S-sulfanylglutathione.

Genes annotated directly (2):
- sqor.S (sulfide quinone oxidoreductase S homeolog): enables, IEA
- sqor.L (sulfide quinone oxidoreductase L homeolog): enables, IEA

Identifier: GO:0106436
Parent terms: is a oxidoreductase activity, acting on a sulfur group of donors, quinone or similar compound as acceptor
